# DIPERODON

Organism: Homo sapiens
Source: Probes & Drugs

Targets (13):
- AMPC: biochemical pActivity 4.15
- CCKAR (cholecystokinin A receptor): biochemical pActivity 4.83
- DRD3 (dopamine receptor D3): biochemical pActivity 5.26
- DRD4 (dopamine receptor D4): biochemical pActivity 5.28
- HTR2B (5-hydroxytryptamine receptor 2B): biochemical pActivity 5.71; cellular pActivity 4.82
- KCNH2 (potassium voltage-gated channel subfamily H member 2): biochemical pActivity 5.27
- OPRK1 (opioid receptor kappa 1): biochemical pActivity 5.85
- OPRM1 (opioid receptor mu 1): biochemical pActivity 5.39
- SCN1A (sodium voltage-gated channel alpha subunit 1): biochemical pActivity 5.89
- SCN2A (sodium voltage-gated channel alpha subunit 2): biochemical pActivity 5.89
- SCN3A (sodium voltage-gated channel alpha subunit 3): biochemical pActivity 5.89
- SLC6A2 (solute carrier family 6 member 2): biochemical pActivity 5.96
- SLC6A3 (solute carrier family 6 member 3): biochemical pActivity 5.17
